Organism: Homo sapiens
Source: Gene Ontology annotations
Aspect: molecular function
Evidence codes: IBA biological aspect of ancestor; IEA electronic annotation; IMP mutant phenotype

Genes annotated directly (2):
- OXCT1 (3-oxoacid CoA-transferase 1): enables, IMP PMID:10964512; IMP PMID:8751852; IEA; IBA
- OXCT2 (3-oxoacid CoA-transferase 2): enables, IEA; IBA

GO term: succinyl-CoA:3-oxo-acid CoA-transferase activity
Catalysis of the reaction: succinyl-CoA + a 3-oxo acid = succinate + a 3-oxo-acyl-CoA.
Identifier: GO:0008260
Synonyms: 3-oxoacid CoA-transferase activity; Succinyl-CoA:3-ketoacid-CoA transferase
Parent terms: is a CoA-transferase activity
